Organism: Homo sapiens
Source: Harmonizome dataset Roadmap Epigenomics Histone Modification Site Profiles
Set type: histone modification site profile
Association: gene-histone modification site profile associations by modification of histone near gene in cell or tissue
Measurement: histone DNA-binding by ChIP-seq

Genes (634):
LOC643201, CCDC144CP, EOMES, LINC00051, TM4SF20, RTL8B, OR51G2, LOC392364, ABCC4, FEZF1, SCGB1C1, MLNR, MIR3150B, LCE3D, CHRDL1, BARX1, PCDHB8, GIMAP7, CEACAM6, LOC494141, GABRA3, MIR4536-1, SLC6A12, CHIT1, PTGER1,
ARHGAP9, LRAT, MIR346, ANPEP, MAGEB6, GAL, KRTAP10-5, DPYSL3, SYNGAP1, FOXR1, LOC727710, NPFFR2, RASAL1, BMP3, HS3ST3A1, RYR3, ASB18, TDH, MAGEA12, PRR21, MIR4768, MDGA1, TP73, LOC286083, FAM99B,
MIR128-2, SNORA11C, MAGEC3, LOC440896, MAGEA10, STRIP2, SLC2A14, NOTCH3, RYR2, SLC35F1, CDH22, TCF24, CCK, PLPPR5, EPHA3, FFAR4, TAF7L, NECAB2, PNOC, SPTA1, DEFB128, SLC18A3, PRSS50, LRRC25, ABCG2,
LOC100128554, DEFB104B, LEP, LCN10, BCL6B, LOC442028, SIX6, BAALC, CRCT1, GNA14, PCSK2, CDC27, LY9, KCNQ1DN, TMEM121B, ITGA4, MSN, ASPDH, MIR708, CPXM2, DYSF, CDH20, ZFP42, ACSBG1, SLC30A10,
CFAP95, FGF4, FAM120C, RSPO3, PRKCG, DUOXA2, GHSR, SOX11, PHOX2A, ROS1, MAGT1, CR2, SHISAL2B, GLRA3, DNAJB8, KCNJ10, EPCIP-AS1, TREX2, CHN1, HPCA, MIR1283-2, UNC13A, MMGT1, ACADL, ZFPM2,
CENPV, SNX16, CRYGD, ZAP70, PRR23A, RSL1D1, DLEC1, TEKTL1, DRD1, IL13RA2, GRIK1, GAGE5, UTS2R, C7orf33, MAGEC2, LRRC15, MIR4752, ANKLE1, ROCK1P1, LEF1, MSX2P1, KCNIP1, TMEM59L, MRGPRG-AS1, DCAF12L2,
NRXN3, CTNNA2, PON1, CTSLP8, OR51S1, GOLM2, OTOP3, DIAPH2, MIR2114, GABRB3, ISL2, NUP210, GABRA4, PRAMEF4, DEUP1, SRD5A2, OR12D2, HES4, PCDH19, MYEF2, PACSIN1, ARSH, GNAO1, GPR158, G6PC1,
SYNDIG1L, INE1, LOC100506274, VENTXP1, SCARNA23, TRIM58, OR2C1, DMGDH, RAPH1, GRIN2A, CSMD1, DUOX2, SUSD1, DLGAP4, PRDM13, HMGB4, PCDHB2, RESP18, VCX, RPS6KA3, IGSF5, RTL5, MFSD2B, PGRMC1, CST9,
EPX, TMEM213, DBX2, LSAMP, FAM186A, PIM2, GYG2, VCAN, GNAS, RADX, OR1I1, FSTL5, SNORD114-31, LINC00028, CPLX3, OR7E24, ALDH2, C3orf70, MYOCD, MXRA5, BHMT, PLXNC1, BHMT2, MIR3150A, FRMD8P1,
FHL1, LOC339568, PKD2L1, SIRPB2, HAPLN4, THBS2, TAFA5, TLCD3B, PART1, GCM2, NDUFA1, ASZ1, HELT, PRXL2A, SEC31B, VSTM1, FUT9, UBL4B, KLK12, LCE2D, RSPO2, P2RY6, LOC100507351, TEX11, NT5C1A,
DDX5, LRRC18, PRRG1, OR2Z1, DNAH8, BOK-AS1, GRIN3B, PRTN3, SCN5A, MIR532, LOC100533997, HDC, KCNJ3, DKC1, PGAM4, CTSL3P, MIR509-3, ZDHHC9, PLCXD3, FLJ44635, ERN2, CREG2, ZNF382, DEFB135, TM4SF5,
TACR3, KCNA7, SNORD116-11, COCH, CCDC160, RIIAD1, NEXMIF, SNAR-C3, WNT2, TMOD1, GAGE2C, PIK3CD, LOC100130705, BPIFB3, ITGAD, AGXT2, GPR88, OR4D1, PRR35, PRAMEF11, BSPH1, SPOCK2, ADAMTS20, DKK2, SCRT1,
MYO7B, CCDC170, CNTNAP4, DOCK2, SLC12A8, MSC, GFRA1, SNORD68, CYP2F1, LRRC38, LOC150935, UGT1A4, GAGE2E, ATP8A2, OR10T2, AOC4P, IKBKG, SCGN, NEFH, MAGEA11, GAB3, ZNF529, KLHL1, GBA1, GRK1,
GPR174, GABRG2, CXCL12, VSTM2B, TMC8, DPPA4, HDX, CEACAM5, MIR596, CABIN1, NAALAD2, TMEM176B, IDS, CACNA1F, TPSB2, CLVS2, ADM2, PAPLN, ARHGEF9, CXCL5, PAX4, GIMAP8, NSG2, MUC2, RAP1GAP,
MIR432, FLNA, CFAP100, ATAD3C, SHOX, SLC25A33, NKX2-2, GAGE7, RASGEF1C, CFAP144P1, EFCAB10, ANKRD33B, TBC1D8B, KRTAP10-6, SSTR2, SLC17A1, MOGAT3, GAGE4, EPOP, PTPRB, RANBP17, PHF6, LCE5A, ZNF890P, SBSN,
SLC35F3, CYTL1, MYH1, ZP4, ALOX15P1, DMRT3, FMC1, ATP2A3, C3orf22, C12orf56, IL36G, GRIN3A, PTPN5, RAB6D, NLRP8, KRT19, MIR892A, NONO, C22orf42, RPRM, LOC440040, SPSB4, MSX1, PGM5P2, OR2K2,
SYT2, MIR3153, FLJ36000, FMN2, VWC2, HJV, HS3ST2, LINC00442, FLT3, GATA6, TBX4, HMX1, SPRR2A, NCRUPAR, IGFL1, KCNH6, LRFN5, FAM30A, LYZL6, CLDN14, TCIRG1, SPHKAP, DLG3, CNKSR2, OR10G3,
SPIN3, CALY, FAM120A2P, OR2J2, CTXN2, CRACR2A, FSCN2, AADAT, ANKRD34B, NOX3, LAMP2, KCNK9, LIN28A, MIR182, VSX2, LOC440461, KLHL13, LOC100288974, CCDC78, FRG1BP, SH3BGRL, MARCHF4, SAMD14, INPP4B, ZC4H2,
MARCO, TEX19, NID1, SERPINA9, CPN1, DAW1, SP7, CDHR5, MIR509-2, CA8, PI3, ATP2B3, TERT, SHISA8, CBLL2, MIR3612, OR4D6, SMPX, AMOT, GRID2, TTC14, UGT1A3, FRRS1L, VPREB1, OR51T1,
MLPH, FOXG1, ESRRG, BAALC-AS2, CD8B, GABRG3, CKM, OPRM1, MGAT3, LOC100631378, SERTM1, SMIM43, CTHRC1, PCDHGA1, RET, SEMA6B, LDOC1, CDH7, PHLDA2, SLC5A4, LTF, WRN, UROC1, SLC24A4, KCNA5,
CER1, ASCL2, CCL11, BHLHE22, TEX29, CLDN3, COL2A1, COL6A5, KRT27, GLDC, ZG16, WNT3, RGS22, MIR766, KCNA3, CD72, UGT3A2, NEFL, OR4C3, NXT2, CLCN4, ADRB1, FAM81B, KRTAP10-4, DOC2GP,
RBM20, ACTA1, KRTAP7-1, SYCP1, MAG, EXOC3L2, BRINP2, TAS1R3, NMUR2, RENBP, SPATS1, EFHB, SGCZ, MIR380, TASL, HTR6, KLF8, ZCCHC13, INSM2, KCNC2, HYDIN, OR1F2P, CCDC175, WFDC6, CD3G,
TNFRSF1B, PP12613, KIRREL3, NUP210P1, STX6, NMBR, REEP1, ICA1, OR7C2, SPACA1, ATP5F1EP2, GJB1, HNF4A, GPC4, SIRPD, MIR4436A, KRTAP13-3, ESM1, TREML4, RNASE2, FLJ33581, REM1, HRH3, YY2, MIAT,
OTX2-AS1, RASGRF2, GRM6, AMN, SHROOM2, OR2G6, RRM2, LINC00304, LOC284933, DOC2A, KRTAP5-7, UNC5D, SLC5A7, OR5D13, LOC653486, APLN, ARHGAP6, LOC389332, NMUR1, FBN3, FAM3B, FSIP2, PROKR1, NEUROD6, LCE2C,
PGAP4, DEFB104A, B4GALNT2, GABBR2, SNORD115-7, SLC5A8, CRX, DNAJC22, CDKN2A, KCNB2, SULT2A1, OR2AT4, HCN4, SNORD116-13, PAXBP1, LINC00102, DIO3OS, GRM3, GPR179, DAPK1, SEMG1, DCC, FOXA3, RP2, MIR154,
LDHAL6A, IL5RA, GRM5, TMEM176A, APOOL, SEC14L4, TMEM47, BARHL2, LUC7L2

Gene set: H3K27me3_Breast Myoepithelial Cells
